Organism: Homo sapiens
Source: MSigDB 2026.2.Hs, GO biological process

Members (167):
ABCA4, ABCD1, ABHD12, ABHD6, ACAA1, ACOT8, ADH1A, ADH1B, ADH1C, ADH4, ADH6, ADH7, ADM, AKR1B1, AKR1B10, AKR1B15, AKR1C1, AKR1C2, AKR1C3, AKR1C4, ALDH1A1, ALDH1A2, ALDH1A3, ALDH8A1, ALOX12,
ALOX12B, ALOX15, ALOX15B, ALOX5, ALOXE3, AWAT1, AWAT2, BCO1, BCO2, BGLAP, BMP2, BMP5, BMP6, CACNA1H, CEL, CES1, CES2, CLCN2, CREB1, CTHRC1, CYP11A1, CYP11B1, CYP11B2, CYP17A1, CYP1A1,
CYP1A2, CYP1B1, CYP21A2, CYP27C1, CYP2A13, CYP2A6, CYP2A7, CYP2B6, CYP2C18, CYP2C19, CYP2C8, CYP2C9, CYP2D6, CYP2D7, CYP2E1, CYP2F1, CYP2J2, CYP2S1, CYP2U1, CYP3A4, CYP3A5, CYP3A7, CYP46A1, CYP4A11, CYP4A22,
CYP4F11, CYP4F12, CYP4F2, CYP4F3, CYP4F8, CYP4Z1, DAB2, DAGLA, DAGLB, DGAT1, DGAT2, DGKQ, DHRS3, DHRS4, DHRS4L1, DHRS4L2, DHRS7, DHRS9, DKK3, DKKL1, EDNRB, EGR1, ELOVL1, ELOVL2, ELOVL3,
ELOVL5, EPHX1, EPHX2, FAAH, FAAH2, FADS1, FADS2, FANCD2OS, FSHB, GGCX, GPRC6A, GPX1, GPX4, GRIN1, GSTA1, GSTM2, GSTP1, H6PD, HPGDS, HSD11B2, HSD17B1, HSD17B3, HSD17B6, HSD3B1, LHB,
LIPE, LRAT, MGLL, MGST3, MOGAT3, PLA2G10, PLA2G2F, PLA2G4A, PLA2G4B, PLA2G4C, PLB1, PNLIP, PNPLA2, PNPLA4, PNPLA8, PRXL2B, PTGDS, PTGES, PTGES2, PTGES3, PTGIS, PTGS1, PTGS2, RBP4, RDH10,
RDH11, RDH12, RDH13, RDH14, RDH16, RDH5, RDH8, REST, RETSAT, RPE65, SCP2, SDR16C5, SDR9C7, SIGMAR1, SRD5A1, SRD5A2, WNT4

Gene set: GOBP_OLEFINIC_COMPOUND_METABOLIC_PROCESS
olefinic compound metabolic process
Exact source: GO:0120254
